NPM1
Homo sapiens, Harmonizome dataset MSigDB Cancer Gene Co-expression Modules

nucleophosmin (nucleolar phosphoprotein B23, numatrin). This gene encodes a phosphoprotein which moves between the nucleus and the cytoplasm. The gene product is thought to be involved in several processes including regulation of the ARF/p53 pathway. A number of genes are fusion partners have been characterized, in particular the anaplastic lymphoma kinase gene on chromosome 2. Mutations in this gene are associated with acute myeloid leukemia. More than a dozen pseudogenes of this gene have been identified. Alternative splicing results in multiple transcript variants.[provided by RefSeq, Nov 2009] (NCBI Entrez Gene Database, 4869)

Link: http://www.broadinstitute.org/gsea/msigdb/cards/MORF_NPM1
Set type: co-expressed gene
Association: gene-gene associations by co-expression of genes across collections of microarray samples
Measurement: gene expression by microarray or RNA-seq

Genes (257):
RPLP1, NOLC1, SNRPB, PSMB1, RPS2, HDGF, DRG1, PWP1, RPL34, HNRNPM, UQCRH, LSM5, HNRNPH1, DUT, RPL3, RNPS1, ATP5F1A, COX4I1, RPS13, RPL30, RPS6, HNRNPA2B1, RPS7, SLC25A6, RPL29,
COL16A1, RPL18, SNRPD2, PPIA, ST13, SRSF1, FXR1, HNRNPC, RPS12, PSME1, JTB, COX7C, RPL4, LSM7, CCNI, ATP5MC3, RPS15A, RPS10, SNRPA1, RPL27, HSPA4, PGK1, ESD, GDI2, PTMA,
TRIM28, EIF4G2, EIF3D, RPL9, RPL21, GTF3C3, PSMA5, SNRPD1, ATP5PB, NASP, DNAJC2, EEF1A1, RPL27A, NOL7, SUMO3, RPL36A, RPS4X, RPS9, RPS28, RPL28, H2AZ2, UBC, HSPD1, RPS29, ANP32B,
RPLP2, NAE1, UBA2, YWHAQ, EIF3H, BTF3, CCT8, USP22, RPS17, YBX1, SSB, PUM3, TCP1, RACK1, RPL14, XRCC6, EEF1G, EIF3A, RRP1B, MRPL23, RPS27A, UBA52, RPL5, SRSF2, RPL35,
RBMX, RPL19, APEX1, UBE2I, PRMT1, HNRNPA1, RPL32, NUP43, EEF2, TIAL1, RPL35A, RTRAF, SNRPF, RAN, GNAS, PNN, LRPPRC, CLNS1A, RHOA, SRP14, POLR3E, NAP1L1, MYL12A, RPL8, NDUFA12,
NPM1, RPS8, FBL, RPS14, RPS25, EIF4A1, CLIC1, PABPC1, RPL10A, RPL23A, GNL3, EIF3E, CFL1, CCT2, RPL6, HMGN1, SRSF9, DKC1, RPL26, TAF9, FAU, CCT7, ACTB, EIF4A2, RPSA,
PCBP2, SNRPD3, RABGGTB, NACA, PSMA2, EEF1B2, CPSF6, RPS20, SUMO2, ENO1, RPS24, ATP5F1B, TUBB, RPS5, RPL13A, SLC25A3, KARS1, DHX15, SSBP1, ILF2, SNRPE, TARDBP, HINT1, RPL15, EIF4B,
RPS19, SLC7A5P1, PFN1, RPL37, SERBP1, RPL24, DIMT1, LDHA, MAZ, CBX3, NONO, TBCB, NME2, XPO1, POLR2G, ARPC3, PPP1CC, H3-3A, RPS16, EEF1D, RPL12, RPS18, UBE2L3, RPL11, AIMP1,
RPS23, RPS27, NOL11, H2AZ1, CSNK2B, RPL23, GTPBP4, APRT, NUCLEOLIN, EIF3F, SET, RPL18A, HSP90AB1, KHDRBS1, RPS3A, RPL38, PSMA1, U2AF1, EIF3L, POLG, HMGN2, HSP90AA1, RPS11, RPLP0, HNRNPK,
ACP1, QARS, PARK7, RPL31, TPT1, PSMB4, IK, EIF3M, RPL7, COX6A1, UQCRFS1, SAP18, PHB2, RPL17, FASTKD1, HNRNPU, DDX39A, ZNHIT3, TCERG1, UBB, COPS6, STRAP, DDX49, YWHAZ, OAZ1,
RPL13, ACTG1, HNRNPR, TUBA1B, RPS3, RPL22, RPL7A
